Organism: Homo sapiens
Source: singleCellBase
Tissue: Brain

Markers, PMID 31532757 (1):
RAD51AP1

Cell type: Gliomas, Brain
Papers: Single-cell RNA-seq reveals RAD51AP1 as a potent mediator of EGFRvIII in Human glioblastomas
